Regulator: mmu-miR-467f (microRNA 467f)
Species: Mus musculus
Database: RegNetwork

Targets (312):
Foxn2, Golph3l, Tgfbr3, Npat, Zc3h7b, Itsn1, Rfx3, Ski, Mon2, Kbtbd2, Fosl2, Rmnd5a, Hectd2, Pitpnb, Tet3, Hspa13, Slc38a2, Ccser1, Cks2, Adamts15, Zfp292, Ss18l1, Ubtf, Xrn2, Trib1,
Rai1, Zfp704, Bdnf, Sestd1, Mapk6, Ubr3, Rab11fip3, Zfp280d, Mllt6, Pten, Cadm1, Rbbp6, Hivep1, Fgf10, Rnf19b, Arhgap39, Arhgef11, Rab11a, Axin2, Adamts5, Ppp4r2, Ret, Sp2, Nkx2-1, Gsk3b,
Secisbp2l, Atp6v1a, Phf6, Pcdh17, Unc5a, Nkrf, Map2k1, Adcy2, Fubp1, Sh3rf1, Zfx, Glis1, Ncoa2, H1f0, Srsf10, Gpm6a, Tcf3, Aftph, Col13a1, Serbp1, Slc2a1, Sdc2, Jmjd1c, Slc12a2, Osbpl8,
Pcdh18, Seh1l, Nr3c1, Ube2d2a, Adra2a, Barhl1, Rnf214, Ubap2l, Pde3a, Rbm5, Kif2a, Eif5b, Zmym6, Elavl4, Ndst1, Pds5b, Ctnnd2, Lcorl, Mtpn, Blcap, Tle4, Fndc3b, Nsmaf, Pafah1b2, Sgcd,
Kdm3a, Cnr1, Fgfr1, Tbc1d12, Tmem87a, Vkorc1l1, Arid1a, Kitl, Etv3, Pitx2, Tmem255a, Xpo7, Adgrb3, Tal1, Pabir2, Wtap, Phactr2, Txlng, Sox9, Dagla, Trappc10, Dcaf7, Zeb1, Syngr1, Sbno1,
Dpysl5, Id2, Fzd5, Zdhhc5, Enpp2, Tent4b, Rras2, C77370, Vps26a, Klhl2, Tshz3, Mef2a, Nfat5, Birc6, Hycc2, Dmrta2, Eya4, Rab6b, Col4a1, Kansl1l, Lats2, Bmpr1b, Rab14, Plpp3, Cep41,
Hdac9, Fchsd2, Tgfbr1, Npas3, Dock1, Hoxd3, Col4a5, Sh3gl2, Tcf7l2, Lrrfip2, Tmtc2, Gpr158, Herc1, Tspan14, Lipg, Tgfb2, Ppp1r3f, Snrk, Srsf11, Frs2, Lrch4, Sptbn1, Adcyap1, Lemd3, Ier5,
Arid1b, Pias1, Srsf5, Slc23a2, Nova1, Dach2, Ubr1, Baz2b, Lrrtm2, Pde4dip, Actr3, Kcnh5, Zbtb41, Csnk1g3, Eif4e2, Gucy1b1, Pappa, Hmgxb4, Gse1, Timp3, Slc39a9, Gpr22, Arid4b, Pip4p1, Nrf1,
Csnk2a1, Foxg1, Zfp711, Neurod6, Snx16, Dcun1d4, Dync1i2, Ing1, Hexim1, Smad7, Btbd3, Tasp1, Mmd, Ppp6r3, Ubxn7, Tnrc6c, Snx12, Fosb, Rapgefl1, Efnb2, Qki, Pou3f1, Mier1, Mtf1, Rnf38,
Tada1, Gabrb3, Foxo1, Dyrk1a, Pum1, Dgkd, Onecut2, Dicer1, Slc72a1, Sall3, Macf1, Adam9, Adamts4, Arap2, Satb2, Zfp362, Xpo1, Ctdsp1, Egr2, Api5, Wdfy3, Ptprr, Syt1, Rnf220, Eea1,
Isoc1, Dek, Ppp1r9a, Trhde, Synj1, Arhgef9, Tbr1, Cggbp1, Nrp2, Cnot2, Map2k4, Pum2, Tshz1, Rictor, Cadm2, Eif4enif1, Dlgap4, Zfp827, Rb1cc1, Isl1, Wwp1, Tead1, Adam22, Cdc14a, Mecom,
Klf6, Grb2, Ash1l, Asxl1, Taok1, Fbxl14, Phip, Phf13, Nr1d2, Pcsk2, Arid4a, Atf2, Tmcc1, Mef2c, Rap2a, Spcs2, Rnf44, Dnaja2, Atad1, Fryl, Akap9, Ptpn9, Mecp2, Usp9x, Gfod1,
Spen, Tpra1, Ube2b, Tsc22d2, Pxk, Chp1, Hnrnpa1, Trp53inp2, Mtf2, Arl5a, Zzz3, Ank1
